Gene list: acrosomal vesicle
Species: Homo sapiens
Database: Harmonizome dataset COMPARTMENTS Curated Protein Localization Evidence Scores
Description: A structure in the head of a spermatozoon that contains acid hydrolases, and is concerned with the breakdown of the outer membrane of the ovum during fertilization. It lies just beneath the plasma membrane and is derived from the lysosome. (Gene Ontology, GO_0001669)
Set type: cellular component
Association: protein-cellular component associations by integrating evidence from manual literature curation
Measurement: association by literature curation

Genes (72):
KNL1 SPACA7 SPAG9 RACGAP1 ACRV1 SERPINA5 CYLC1 ACR EQTN CXADR ZP3 TEKT3 TXNDC8 RCBTB2 NCF2 IQUB GLIPR1L1 SPESP1 USP8 SLIRP DLD RAB3A HEXB ARSA BSG
TRIM36 SNORA29 CATSPER3 CATSPER4 CD46 KIT TEX101 TRIP11 CAPN11 IZUMO1 AKAP3 FABP9 TMEM190 BMF GNAT3 CCT6A ITGA1 ATP6V1E2 TBXA2R DRD2 CAPZA3 PATE4 ITGB1 CTSH SKIL
CALR POMT1 CRCP PCSK4 IFT88 CTNNA1 ATP6V0A2 ZPBP2 TSSK2 ATP8B3 STK31 SPACA3 SPACA1 FNDC3A FLOT2 CAPZB SUN1 TBC1D21 DYNLT4 CAV1 CAV2 ZPBP
